HOXD9 (Homo sapiens): relations recorded in MSigDB transcription factor motif sets

HOXD9 has its expression controlled by CDC5L; CDX2; CEBPA; FOXD1; FOXF2; GFI1; HNF1A; HOXA9; IRF1; JUN; LEF1; LHX3; MEIS1; NR1H4; PAX4; PBX1; POU2F1; POU3F2; SPZ1; VDR; ZHX2; ZIC1.